GO term: sphingoid catabolic process
Species: Pseudomonas aeruginosa PAO1
Database: Gene Ontology annotations
Description: The chemical reactions and pathways resulting in the breakdown of sphingoids, any of a class of compounds comprising sphinganine and its homologues and stereoisomers, and derivatives of these compounds.
Identifier: GO:0046521
Synonyms: sphingoid breakdown; sphingoid catabolism; sphingoid degradation
Parent terms: is a sphingolipid catabolic process; is a sphingoid metabolic process
Child terms with annotated genes: sphingosine catabolic process (6)
Aspect: biological process
Evidence codes: IBA biological aspect of ancestor

Genes annotated directly (1):
- PA0276 (hypothetical protein): involved in, IBA

Further genes annotated to more specific terms (6):
PA5325, PA5326, PA5327, PA5328, PA0845, PA5324
